microRNA set: microtubule nucleation by interphase microtubule organizing center (GO:0051415)
Species: Homo sapiens
Database: miEAA, GO Annotations indirect mature

microRNAs (23):
hsa-miR-1-5p, hsa-miR-30a-5p, hsa-miR-30b-5p, hsa-miR-30c-5p, hsa-miR-30d-5p, hsa-miR-30e-5p, hsa-miR-31-5p, hsa-miR-412-3p, hsa-miR-425-5p, hsa-miR-4282, hsa-miR-4307, hsa-miR-4424, hsa-miR-4484, hsa-miR-5186, hsa-miR-548an, hsa-miR-548c-3p, hsa-miR-586, hsa-miR-590-3p, hsa-miR-6507-5p, hsa-miR-6754-3p, hsa-miR-6768-3p, hsa-miR-6837-3p, hsa-miR-93-5p
